Gene list: Arima Syndrome
Species: Homo sapiens
Database: Harmonizome dataset DisGeNET Gene-Disease Associations
Link: https://www.disgenet.org/browser/0/1/0/C1855675
Set type: disease
Association: gene-disease associations curated from genetic association studies
Measurement: genetic association by data aggregation from genome-wide association and other genetic association studies

Genes (11):
- CC2D2A (coiled-coil and C2 domain containing 2A)
- CEP290 (centrosomal protein 290)
- MKKS (MKKS centrosomal shuttling protein)
- MKS1 (MKS transition zone complex subunit 1)
- NPHP4 (nephrocystin 4)
- RPGRIP1L (RPGRIP1 like)
- TMEM138 (transmembrane protein 138)
- TMEM216 (transmembrane protein 216)
- TMEM231 (transmembrane protein 231)
- TMEM237 (transmembrane protein 237)
- ZNF423 (zinc finger protein 423)
